Set: PMC8200445-JCSM-12-629-s002.xlsx-RET Vs disuse-Unnamed 37 RET
Species: Homo sapiens
Database: Enrichr library Rummagene kinases
Study: PMC8200445
Set type: gene sets mined from supplementary tables of open-access papers
Resource: https://rummagene.com/

Genes (143):
- ADD3 (adducin 3)
- AHNAK2 (AHNAK nucleoprotein 2)
- AHR (aryl hydrocarbon receptor)
- AIF1 (allograft inflammatory factor 1)
- ANXA1 (annexin A1)
- ANXA2 (annexin A2)
- ANXA2P2 (annexin A2 pseudogene 2)
- ANXA5 (annexin A5)
- ARPC1B (actin related protein 2/3 complex subunit 1B)
- BCAT1 (branched chain amino acid transaminase 1)
- C1QB (complement C1q B chain)
- C1R (complement C1r)
- C1S (complement C1s)
- CALD1 (caldesmon 1)
- CAP1 (cyclase associated actin cytoskeleton regulatory protein 1)
- CASP4 (caspase 4)
- CASP5 (caspase 5)
- CAV1 (caveolin 1)
- CCN5 (cellular communication network factor 5)
- CD14 (CD14 molecule)
- CD44 (CD44 molecule (IN blood group))
- CD81 (CD81 molecule)
- CD99 (CD99 molecule (Xg blood group))
- CFH (complement factor H)
- CHRDL1 (chordin like 1)
- CILP (cartilage intermediate layer protein)
- CLIC1 (CLIC family member 1)
- CNN3 (calponin 3)
- COL14A1 (collagen type XIV alpha 1 chain)
- COL15A1 (collagen type XV alpha 1 chain)
- COL1A1 (collagen type I alpha 1 chain)
- COL1A2 (collagen type I alpha 2 chain)
- COL3A1 (collagen type III alpha 1 chain)
- COL4A2 (collagen type IV alpha 2 chain)
- COL5A2 (collagen type V alpha 2 chain)
- COL6A2 (collagen type VI alpha 2 chain)
- COL6A3 (collagen type VI alpha 3 chain)
- CPQ (carboxypeptidase Q)
- CSF1R (colony stimulating factor 1 receptor)
- CTSK (cathepsin K)
- CTSS (cathepsin S)
- DAB2 (DAB adaptor protein 2)
- DBN1 (drebrin 1)
- DCLK1 (doublecortin like kinase 1)
- DDAH2 (DDAH family member 2, ADMA-independent)
- DDR2 (discoidin domain receptor tyrosine kinase 2)
- ECM2 (extracellular matrix protein 2)
- EEF1A1 (eukaryotic translation elongation factor 1 alpha 1)
- EEF1A1P5 (eukaryotic translation elongation factor 1 alpha 1 pseudogene 5)
- EFEMP1 (EGF-like fibulin extracellular matrix protein 1)
- EMP1 (epithelial membrane protein 1)
- EMP3 (epithelial membrane protein 3 (MAM blood group))
- ENPP2 (ectonucleotide pyrophosphatase/phosphodiesterase 2)
- EPB41L3 (erythrocyte membrane protein band 4.1 like 3)
- FAP (fibroblast activation protein alpha)
- FAT1 (FAT atypical cadherin 1)
- FBLN1 (fibulin 1)
- FBLN5 (fibulin 5)
- FBN1 (fibrillin 1)
- FSTL1 (follistatin like 1)
- FTL (ferritin light chain)
- FYN (FYN proto-oncogene, Src family tyrosine kinase)
- GSN (gelsolin)
- HLA-DMA (major histocompatibility complex, class II, DM alpha)
- HLA-DMB (major histocompatibility complex, class II, DM beta)
- HLA-DRA (major histocompatibility complex, class II, DR alpha)
- HNMT (histamine N-methyltransferase)
- HTRA1 (HtrA serine peptidase 1)
- IFITM2 (interferon induced transmembrane protein 2)
- IFITM3 (interferon induced transmembrane protein 3)
- IGFBP3 (insulin like growth factor binding protein 3)
- IGFBP4 (insulin like growth factor binding protein 4)
- IGFBP7 (insulin like growth factor binding protein 7)
- IL33 (interleukin 33)
- ISLR (immunoglobulin superfamily containing leucine rich repeat)
- KLF6 (KLF transcription factor 6)
- LCP1 (lymphocyte cytosolic protein 1)
- LGALS3 (galectin 3)
- LOX (lysyl oxidase)
- LOXL1 (lysyl oxidase like 1)
- LUM (lumican)
- MARCKS (myristoylated alanine rich protein kinase C substrate)
- MFAP4 (microfibril associated protein 4)
- MGP (matrix Gla protein)
- MNDA (myeloid cell nuclear differentiation antigen)
- MPZL1 (myelin protein zero like 1)
- MRC1 (mannose receptor C-type 1)
- MVP (major vault protein)
- MXRA8 (matrix remodeling associated 8)
- MYOF (myoferlin)
- NOTCH2 (notch receptor 2)
- NPC2 (NPC intracellular cholesterol transporter 2)
- NT5E (5'-nucleotidase ecto)
- PARVA (parvin alpha)
- PCOLCE (procollagen C-endopeptidase enhancer)
- PDGFRL (platelet derived growth factor receptor like)
- PECAM1 (platelet and endothelial cell adhesion molecule 1)
- PLAUR (plasminogen activator, urokinase receptor)
- PLK2 (polo like kinase 2)
- PLS3 (plastin 3)
- PLTP (phospholipid transfer protein)
- PPIB (peptidylprolyl isomerase B)
- PROS1 (protein S)
- PTPRA (protein tyrosine phosphatase receptor type A)
- PTPRF (protein tyrosine phosphatase receptor type F)
- PYGL (glycogen phosphorylase L)
- PYHIN1 (pyrin and HIN domain family member 1)
- RAB31 (RAB31, member RAS oncogene family)
- RGL1 (ral guanine nucleotide dissociation stimulator like 1)
- RPL3 (ribosomal protein L3)
- S100A10 (S100 calcium binding protein A10)
- S100A11 (S100 calcium binding protein A11)
- S100A4 (S100 calcium binding protein A4)
- SCRN1 (secernin 1)
- SDC2 (syndecan 2)
- SERPING1 (serpin family G member 1)
- SFRP4 (secreted frizzled related protein 4)
- SGCE (sarcoglycan epsilon)
- SH3BGRL (SH3 domain binding glutamate rich protein like)
- SNAI2 (snail family transcriptional repressor 2)
- SNX7 (sorting nexin 7)
- SPARC (secreted protein acidic and cysteine rich)
- SPARCL1 (SPARC like 1)
- SPON1 (spondin 1)
- SPTAN1 (spectrin alpha, non-erythrocytic 1)
- SRPX (sushi repeat containing protein X-linked)
- SULF1 (sulfatase 1)
- TGFBR2 (transforming growth factor beta receptor 2)
- THBS1 (thrombospondin 1)
- THY1 (Thy-1 cell surface antigen)
- TIMP1 (TIMP metallopeptidase inhibitor 1)
- TIMP2 (TIMP metallopeptidase inhibitor 2)
- TMSB10 (thymosin beta 10)
- TMSB4X (thymosin beta 4 X-linked)
- TPM4 (tropomyosin 4)
- TYROBP (transmembrane immune signaling adaptor TYROBP)
- VCAM1 (vascular cell adhesion molecule 1)
- VCAN (versican)
- VIM (vimentin)
- VSIG4 (V-set and immunoglobulin domain containing 4)
- YWHAQ (tyrosine 3-monooxygenase/tryptophan 5-monooxygenase activation protein theta)
- YWHAZ (tyrosine 3-monooxygenase/tryptophan 5-monooxygenase activation protein zeta)
- ZFP36L2 (ZFP36 like 2 zinc finger CCCH-type)
